Organism: Mus musculus
Source: miEAA, NPInter mature

microRNAs (2):
- mmu-miR-183-3p
- mmu-miR-31-3p

microRNA set: Gm28048
